RP11-680F20.12
Homo sapiens, miEAA, NPInter mature

microRNAs (4):
- hsa-miR-212-5p
- hsa-miR-132-3p
- hsa-miR-346
- hsa-miR-874-3p
